response to light stimulus
Danio rerio, FishEnrichr library Phenotype GeneRIF Predicted zscore

Set type: genes predicted for the term from their co-expression with genes already linked to it

Genes (62):
- gdnfa (glial cell derived neurotrophic factor a)
- tafazzin (tafazzin, phospholipid-lysophospholipid transacylase)
- ifng1r (interferon gamma related)
- ldb2a (LIM domain binding 2a)
- zdhhc16a (zDHHC palmitoyltransferase 16a)
- ndr2 (nodal-related 2)
- tnni1a (troponin I type 1a (skeletal, slow))
- il6 (interleukin 6 (interferon, beta 2))
- pcdh15a (protocadherin-related 15a)
- avpr1ab (arginine vasopressin receptor 1Ab)
- soat2 (sterol O-acyltransferase 2)
- vegfd (vascular endothelial growth factor D)
- rdh1 (retinol dehydrogenase 1)
- cxcl8a (C-X-C motif chemokine ligand 8a)
- aicda (activation induced cytidine deaminase)
- fosl2 (FOS like 2, AP-1 transcription factor subunit)
- sim1a (SIM bHLH transcription factor 1a)
- sdc4 (syndecan 4)
- mef2cb (myocyte enhancer factor 2cb)
- hsp90aa1.2 (heat shock protein 90 alpha family class A member 1, tandem duplicate 2)
- jdp2b (Jun dimerization protein 2b)
- cc2d2a (coiled-coil and C2 domain containing 2A)
- draxina (dorsal inhibitory axon guidance protein a)
- opn4xb (opsin 4xb)
- kcnip3b (potassium voltage-gated channel interacting protein 3b)
- pth4 (parathyroid hormone 4)
- cobl (cordon-bleu WH2 repeat protein)
- hsp70.3 (heat shock cognate 70-kd protein, tandem duplicate 3)
- msi2b (musashi RNA-binding protein 2b)
- csf3a (colony stimulating factor 3 (granulocyte) a)
- mtf1 (metal-regulatory transcription factor 1)
- fgf5 (fibroblast growth factor 5)
- nr4a3 (nuclear receptor subfamily 4, group A, member 3)
- smad7 (SMAD family member 7)
- tnfa (tumor necrosis factor a (TNF superfamily, member 2))
- nr5a1a (nuclear receptor subfamily 5, group A, member 1a)
- nocta (nocturnin a)
- egr1 (early growth response 1)
- rab6a (RAB6A, member RAS oncogene family)
- egfra (epidermal growth factor receptor a (erythroblastic leukemia viral (v-erb-b) oncogene homolog, avian))
- scube1 (signal peptide, CUB domain, EGF-like 1)
- abrab (actin binding Rho activating protein b)
- cldn15lb (claudin 15-like b)
- il4 (interleukin 4)
- fosab (Fos proto-oncogene, AP-1 transcription factor subunit b)
- tgfb1a (transforming growth factor, beta 1a)
- wt1b (WT1 transcription factor b)
- nphs1 (NPHS1 adhesion molecule, nephrin)
- mul2 (mitochondrial E3 ubiquitin protein ligase 2)
- gpr84 (G protein-coupled receptor 84)
- pmaip1 (phorbol-12-myristate-13-acetate-induced protein 1)
- p2rx3a (purinergic receptor P2X, ligand-gated ion channel, 3a)
- tnfb (tumor necrosis factor b (TNF superfamily, member 2))
- reep6 (receptor accessory protein 6)
- zic3 (zic family member 3 heterotaxy 1 (odd-paired homolog, Drosophila))
- dnaaf11 (dynein axonemal assembly factor 11)
- rxfp1 (relaxin family peptide receptor 1)
- cdx1b (caudal type homeobox 1 b)
- cyp21a2 (cytochrome P450 family 21 subfamily A member 2)
- clcn2b (chloride voltage-gated channel 2b)
- fgf1a (fibroblast growth factor 1a)
- spred2b (sprouty related EVH1 domain containing 2b)
